recognition
Homo sapiens, Harmonizome dataset GeneRIF Biological Term Annotations

Set type: biological term
Association: gene-biological term associations from literature-supported statements describing functions of genes
Measurement: association by literature curation

Genes (932):
E2F1, IFNB1, RUNX3, CLEC4G, CYP2J2, SERPINE2, SQSTM1, STAT1, PLK1, LEP, CARS1, VHL, GEMIN5, NXF1, PTGIR, NCBP2, AXL, TIAL1, TPM1, IL6, GTF2B, CSTF2T, LGALS8, MTERF1, SLC22A5,
CXCR4, NPR3, MDM4, NOTCH2, TLR10, MAPT, DCN, APCS, CD40LG, VPS29, DEFB4A, PRKAR2A, TFAM, GFAP, ORC4, BRCA1, PARP1, DOCK2, OS9, PROC, PGK1, WFS1, ITGAM, ELANE, NAGPA,
KLK3, CLEC2D, MC3R, ORC2, NLRP3, TAF7, PREX2, AVP, LGALS3, FFAR1, FCN2, CCR5, TLE1, IFI16, STRA13, OTC, AGER, RAD23A, ULBP2, ST3GAL4, SMURF2, IFIH1, NR3C1, VAMP2, POLR2B,
LPAR5, CCNB1, GGA3, BLM, PTGER3, CD36, SMAD2, PLCB3, VAV1, WDR5, BCL2, SERPINH1, HMGB1, SKP2, UHRF1, NT5C2, ATRX, CR2, CARD9, ASGR1, NR3C2, COL10A1, PTPN22, TLR2, GAD2,
HAVCR1, FOXO1, CLOCK, PF4, CFL1, FEN1, ATL1, EPOR, DAXX, CLEC4E, TCOF1, HSP90AA1, MMP9, SFTPA2, STMN1, SPP1, MFGE8, CCR1, TOR1A, CLEC7A, CD4, CPSF6, CXCL12, RAP1GDS1, CD1C,
MAP1LC3A, ICAM2, MDK, CASP2, CUL1, HOXA13, PLP1, PTPRZ1, MBP, ESR2, MIR499A, SNRPA, NCR3, PTPRG, CNBP, IFNW1, RAD50, VPS26A, HLA-E, PRAME, HFE, MRE11, ATP4B, DUSP1, ABCC2,
ORC1, HAVCR2, BCL10, PRLR, IL10, TAX1BP3, SNX9, NCR2, MECP2, MB, NEDD8, BACH1, LAT, CASR, CHRNA7, MSLN, VPS4A, COMT, PLAU, PCBP1, TERT, MLPH, ROR1, DICER1, CRP,
TLR9, WDR77, ABCC1, MAVS, ARHGEF4, SERPINC1, HS3ST3B1, IFNG, RNASEL, JUN, PICALM, SPDEF, EIF4B, AKAP5, VWF, NDUFA2, GALNT3, PDCD6IP, PRMT5, MUC1, GNPTAB, FOXO3, PRPF3, POP7, HMOX1,
BIRC3, HNF4A, NAIP, IFNA2, TRD, IRF3, CD3G, CAV1, CCNC, KIR2DL1, GALNT10, TLR6, SFTPA1, PIN1, PYCARD, GP1BB, ADIPOR1, XPC, AR, AP2M1, UBE2N, U2AF2, FANCD2, GGA1, CASP4,
S100A4, TNFRSF8, ACAT1, TST, FBXW7, TBCC, FCER2, EWSR1, MERTK, TOP1, AGXT, KEAP1, LAIR1, TRA2B, FGB, RNF4, ETS1, RNU11, ZP2, OTOGL, TLR4, ATM, BMI1, LCN2, ACTN1,
RAC2, F2, SLCO4C1, ITGA2, CD209, EIF2S1, CIAPIN1, PABPC4, DMBT1, SYT1, MICB, CD86, SFTPD, FAAP24, STON2, SLC29A1, IL17A, SLC10A1, JAG1, RBFOX1, MIR30A, LPL, USP5, TSG101, STUB1,
PLG, HUS1, MMP11, NKD2, IGSF8, MAPK8, CYP1B1, FGFR4, TYRO3, RIPK2, PDE5A, GUCY2D, ULBP1, ACTR8, PUF60, DPF3, BRMS1, PLCB2, NUDT5, NOTCH1, VCP, GMEB1, YARS1, LILRB2, SIRT1,
TARDBP, CENPS, LILRB1, MSH6, CLEC4M, HDAC8, HEXIM1, EGF, HIRA, APOBEC3F, TOP2A, SLC6A4, IKBKE, BRIP1, CBX5, ASGR2, SNRNP200, ARL2, SUMO1, LGALS9C, SSB, CD40, ITGAX, TLR5, SLC25A32,
PROM1, REV1, IGFBP2, MICA, LTF, EGFR, ITGA5, CACNA1C, SLC15A2, GOLGA4, AP3M1, AZI2, IFIT5, CFH, S100P, NNMT, XRCC1, FCN3, GET3, ADAMTS13, SF3B6, SUMO3, LY96, HSPA2, ELAVL1,
ITGA4, POLH, ATR, TBK1, CDC7, GFER, CA1, ARF1, EIF3A, FOLH1, MDM2, KLF5, HSPD1, CHST11, PARN, SP1, SLC16A2, FURIN, SLC15A1, PARK7, MR1, HSPA4, LIG3, ADRB2, MBNL1,
MASP1, MTR, ARID5B, NFKB2, SMG5, TNFRSF10A, ABCG2, RAD1, EIF5, ADRA2B, XRCC6, ALB, CDK2, ERLEC1, SECISBP2, NBN, IRF4, CD14, PTX3, TGFA, PGLYRP2, CPEB4, IKBKG, OXTR, LGALS1,
ACTL7A, ADAR, TP53, PLAA, ABCD1, ENG, THOP1, CLEC4D, MAOB, SMNDC1, DOCK9, ECE1, FUS, PRL, E2F2, ERBB3, TMPRSS2, BPI, LBP, CD63, S100A7A, EIF3J, SLC2A7, IRF1, PLEKHA3,
CTSD, CSNK2A1, MPRIP, CHEK2, ZFPM1, LMNA, PSEN1, VCAM1, ISCA1, KPNB1, HNRNPA1, BDNF, IFI30, ING1, BRD1, IL2, WIF1, KAT6A, LHCGR, DEFB126, PORCN, CD28, PEX5, HLA-B, UBE2I,
TERF1, KAT6B, F8, SNAPC3, FANCI, WARS1, HLA-G, CD207, IL18, RAD52, TRA, GCGR, MECR, CD46, BABAM1, HNRNPF, ESR1, ADAMTS5, SRSF2, PPM1A, UNG, MAP2, ICOS, INS, TNF,
INHBA, TLR3, S100A12, HTT, FANCM, FASN, CKAP2, PAK2, CASP6, AKR1C2, SELENOF, CD8A, STK11, NFE2L2, RPA1, KMT5A, CIITA, NSD3, HLA-DRB1, ERBB2, UBA5, TRAF6, ICAM3, CRYAB, CDC5L,
P2RX7, C1QA, CCR2, GLS, CNOT8, LILRA5, SIGLEC5, PEX19, CXCL8, RGS2, PPP3CB, TBP, SNAPIN, FGA, MSR1, KLRB1, ITGB2, F9, IDO1, CYP11B2, OR1G1, DTL, NFKB1, YTHDC1, HLA-F,
PPIA, ATP12A, GPAA1, PPP3CA, CD1A, KIR3DL1, KDM5A, HLCS, FCN1, DBF4, TPBG, SLC4A4, CCNT2, LGALS9, APOBEC3G, SRP72, NTRK3, CANX, CSK, ABL1, CREB1, SPEN, PICK1, EDEM1, ADAM19,
RBCK1, ADORA3, MC4R, WBP4, TIMD4, ITGB1, ZBTB33, MT-TK, VAPB, EIF1, HPSE, SOD2, MRC1, GLTP, HCK, TRIM5, NFYA, TLR7, HLA-DRA, SLC6A3, FMR1, TNFSF13B, PFN1, NCR1, C3,
SSH1, OLR1, NKX6-1, FN1, SMG6, HNRNPL, CDKN1B, SMARCB1, LGALS4, ITGA2B, FAF1, CUBN, LAMP2, AKT1, ERLIN1, CHCHD7, ITGB3, XPO5, AURKAIP1, U2AF1, IL18R1, ERLIN2, LGALS7, MNDA, DGCR8,
MIR122, SLC9A1, RAB27A, EP300, TFRC, TRGV9, TIE1, PTPRC, SNAI1, APOBEC3A, TTR, RNF41, KPNA2, TCERG1, HLA-DQB1, MSN, SET, DDX3Y, CD2AP, MUC16, NARF, RBPJ, PHF5A, ZRSR2, AURKA,
FGG, BTRC, NGFR, OGG1, MC1R, CELF1, SEC62, AGO2, CD3D, SPAM1, NCAM1, TAF4, KLRK1, APOH, NHERF1, KIR2DS1, ARSA, NHERF2, GGA2, MAPK1, TIMP1, HLA-A, RPP25, FCGR1A, TFAP2A,
CHCHD5, OCLN, PTBP2, KAT5, MZF1, PFKFB3, CD163, CD247, RAD51, PADI4, CGB3, CASP3, CD44, ATRIP, ITGAV, TK1, MGMT, MME, SELPLG, EIF1AX, CRTC2, SH2B3, ADCY1, OXT, CASP9,
CYP3A4, CYP2C8, HNF1A, PDK1, BACE2, TNFRSF10B, APOA1, LGALS2, SLC9A3, VEGFA, BUB1, IFNA1, BAIAP2, C1GALT1C1, CUL4A, STMN3, GTF2H5, NUDT1, CHIT1, NDOR1, SLC6A1, CYB561, CLGN, STMN2, GPR17,
XPA, SNRNP48, CKM, PPM1D, CRH, NSD1, ATXN1, RBSN, HHAT, RBPMS2, PGLYRP1, ARHGAP45, RAG2, PPP5C, PPARG, POLDIP3, IDE, PIH1D1, CHST1, RELN, SMG1, CUL2, UBD, PGF, BCL2L11,
TCN1, C1QB, C9, TGFBR2, F7, GNAQ, ST8SIA4, GARS1, PTPN11, ORAI1, VIM, TEK, OTOG, OGT, PTBP1, ZP4, HLA-C, LDLR, CD70, CASP1, ADORA1, PROCR, CASP12, PTGER4, RAD9A,
NOD1, RB1, HMGA1, PGLYRP4, SIGLEC9, KIF1B, GATA1, TIA1, MLEC, SMG7, FAS, MSH2, FYN, SH2D1A, STAMBP, RIGI, POU6F1, SRP19, F13A1, MIF, UBTF, EIF2AK2, MPO, CLIP1, CPOX,
NEWENTRY, MYC, CHCHD4, CCND1, KLRD1, HSPA8, LIPH, KRT5, ZNF652, CDK7, TNP1, LCK, SMAD7, UPF1, STAT6, MC5R, TP53BP1, CORIN, CXCR1, POLRMT, CNR1, SMUG1, ISCA2, TERF2, TLR8,
EFHC2, PTPN1, STAM, MAPK3, SPTA1, HNF1B, CYP21A1P, KATNA1, GNRHR, PTAFR, ARL2BP, CTSS, DDB2, LRP6, PALS1, CEACAM1, TES, OTUB1, FTMT, DDB1, FCRL5, TICAM1, UIMC1, SIGLEC7, KMT2A,
SUMO2, APP, ZNF217, MIR21, TAF4B, GMEB2, STING1, POLG, NLRX1, GYPA, ERBB4, CD1D, FERMT2, TOPBP1, FLT1, SRA1, CLINT1, IL1B, CASP7, XAGE1B, F10, SLC47A1, BUB3, POLB, HIF1A,
PDPN, C1QC, H3C2, DHX36, CERK, CUL3, PGLYRP3, PLAG1, UFC1, NOD2, NCALD, GSK3B, ADGRB1, H2AX, SLC16A4, NGF, BMP1, SCARB1, IFNAR1, AQP4, CLTC, GTF2H4, PPL, ATXN3, FIBCD1,
ZFP36L2, SRPRB, VDR, TGFB1, DPP4, F2RL3, USP8, FOXF1, ABCB1, THBS1, HGF, CDH13, TNFRSF11B, BACE1, IAPP, TLR1, TP63, ACTA2, SHH, ALKBH5, MBL2, TRPC4AP, SNRNP70, CEACAM6, ACE,
XRCC5, CREBBP, APOE, GALNT1, GP6, CRHR1, NR1H4, AICDA, CEACAM5, FABP2, ITGA11, SRY, DEFA1, CDC42, ETV5, DHX9, CD3E, ICAM1, PLAUR, IL22, KCNN3, IMPDH2, ORC3, PTGS2, POLR2A,
P2RY12, MARCO, DEFA5, CRHR2, EED, EIF3B, MT-TM
